GO term: MIS12/MIND type complex
Species: Caenorhabditis elegans
Database: Gene Ontology annotations
Description: A multiprotein kinetochore subcomplex that binds to centromeric chromatin and forms part of the outer kinetochore. It helps to recruit outer kinetochore subunits that will bind to microtubules. In humans, it consists of MIS12, DSN1, NSL1 and PMF1.
Identifier: GO:0000444
Synonyms: MIND complex
Parent terms: is a outer kinetochore
Aspect: cellular component
Evidence codes: IDA direct assay; IEA electronic annotation; IPI physical interaction

Genes annotated directly (8):
- mis-12 (uncharacterized protein): part of, IPI PMID:17129783
- scc-3 (Cohesin subunit scc-3): part of, IDA PMID:12827206
- knl-3 (Kinetochore NuLl): part of, IPI PMID:17129783
- scc-1 (Sister chromatid cohesion protein 1): part of, IDA PMID:12827206
- him-1 (Structural maintenance of chromosomes protein 1): part of, IDA PMID:12827206
- kbp-2 (Mediator of RNA polymerase II transcription subunit 21): part of, IPI PMID:17129783; IEA
- kbp-1 (KNL (kinetochore null) Binding Protein): part of, IPI PMID:17129783
- smc-3 (Structural maintenance of chromosomes protein 3): part of, IDA PMID:12827206
